PMC3241001__F1
Homo sapiens, Harmonizome dataset PFOCR Pathway Figure Associations 2023

Pharmacologic Induction of CD8+ T Cell Memory: Better Living Through Chemistry (Pathway Figure Optical Character Recognition, )

Study: PMC3241001
Link: https://pfocr.wikipathways.org/figures/PMC3241001__F1.html
Set type: pathway

Genes (10):
- APC (APC regulator of Wnt signaling pathway)
- GSK3B (glycogen synthase kinase 3 beta)
- LRP5 (LDL receptor related protein 5)
- LRP6 (LDL receptor related protein 6)
- MTOR (mechanistic target of rapamycin kinase)
- PDK1 (pyruvate dehydrogenase kinase 1)
- PTEN (phosphatase and tensin homolog)
- RHEB (Ras homolog, mTORC1 binding)
- TSC1 (TSC complex subunit 1)
- TSC2 (TSC complex subunit 2)
